Organism: Homo sapiens
Source: Alliance of Genome Resources disease annotations
Evidence codes: IAGP association of genotype and phenotype

Associated genes (1):
- BGN (biglycan): implicated, IAGP

Disease: X-linked spondyloepimetaphyseal dysplasia
A spondyloepimetaphyseal dysplasia that has material basis in hemizygous mutation in BGN on chromosome Xq28.
Identifier: DOID:0112150
Synonyms: SEMDX; SEMD, X-Linked
Parent terms: is a X-linked recessive disease; is a spondyloepimetaphyseal dysplasia
